SHOC2
Homo sapiens, miEAA, NPInter mature

microRNAs (102):
hsa-miR-106a-3p, hsa-miR-106b-3p, hsa-miR-1178-3p, hsa-miR-1202, hsa-miR-1208, hsa-miR-1236-3p, hsa-miR-1253, hsa-miR-125a-3p, hsa-miR-128-3p, hsa-miR-1305, hsa-miR-1306-3p, hsa-miR-134-5p, hsa-miR-145-3p, hsa-miR-15a-3p, hsa-miR-15b-3p, hsa-miR-16-1-3p, hsa-miR-17-3p, hsa-miR-1825, hsa-miR-186-3p, hsa-miR-190a-5p, hsa-miR-195-3p, hsa-miR-196b-3p, hsa-miR-199a-3p, hsa-miR-199b-3p, hsa-miR-20a-3p,
hsa-miR-20b-3p, hsa-miR-2110, hsa-miR-216a-3p, hsa-miR-216b-5p, hsa-miR-218-1-3p, hsa-miR-219a-2-3p, hsa-miR-2276-3p, hsa-miR-2278, hsa-miR-26b-3p, hsa-miR-28-3p, hsa-miR-299-3p, hsa-miR-3065-3p, hsa-miR-30a-3p, hsa-miR-30b-3p, hsa-miR-30c-1-3p, hsa-miR-30d-3p, hsa-miR-30e-3p, hsa-miR-3118, hsa-miR-3133, hsa-miR-3136-5p, hsa-miR-3163, hsa-miR-3180-3p, hsa-miR-32-3p, hsa-miR-338-3p, hsa-miR-33a-3p,
hsa-miR-33b-3p, hsa-miR-345-5p, hsa-miR-3681-3p, hsa-miR-371a-3p, hsa-miR-373-3p, hsa-miR-424-3p, hsa-miR-4272, hsa-miR-4276, hsa-miR-4282, hsa-miR-4291, hsa-miR-4302, hsa-miR-4328, hsa-miR-4500, hsa-miR-452-3p, hsa-miR-491-3p, hsa-miR-495-3p, hsa-miR-497-3p, hsa-miR-513b-5p, hsa-miR-513c-5p, hsa-miR-514b-3p, hsa-miR-517-5p, hsa-miR-518d-3p, hsa-miR-518e-3p, hsa-miR-518f-3p, hsa-miR-519a-3p,
hsa-miR-519b-3p, hsa-miR-519c-3p, hsa-miR-519d-3p, hsa-miR-520a-3p, hsa-miR-520b-3p, hsa-miR-520c-3p, hsa-miR-522-3p, hsa-miR-523-3p, hsa-miR-525-3p, hsa-miR-526a-5p, hsa-miR-526b-3p, hsa-miR-545-3p, hsa-miR-548p, hsa-miR-548t-5p, hsa-miR-548x-3p, hsa-miR-551b-3p, hsa-miR-575, hsa-miR-607, hsa-miR-616-3p, hsa-miR-618, hsa-miR-6835-3p, hsa-miR-6838-5p, hsa-miR-888-3p, hsa-miR-891b, hsa-miR-9-5p,
hsa-miR-93-3p, hsa-miR-943
